Gene list: RUVBL1
Species: Homo sapiens
Database: Harmonizome dataset Pathway Commons Protein-Protein Interactions
Description: RuvB-like AAA ATPase 1.  (NCBI Entrez Gene Database, 8607)
Link: http://www.ncbi.nlm.nih.gov/gene/8607
Set type: interacting protein
Association: protein-protein associations from low-throughput or high-throughput protein-protein interaction data
Measurement: association by data aggregation

Genes (2235):
EHD1, MIF, MSH6, EP300, NMT1, TSGA10, AGO2, RBBP4, DTD1, AUP1, DMAP1, MYH10, BRCA1, RANBP2, FAR1, SOS1, RPL12, MED17, CAND1, DOCK7, GSK3B, TCF3, EMD, TMEM109, RPL7,
EIF3F, MDH2, NDUFA9, MAP1S, SPATA7, IDH3B, SAFB2, EPS8L2, OFD1, RPS25, POLD1, PRPF4, RPL36AL, PRKACA, SRSF10, CLPP, COX17, ABCD3, IKBKE, POLR1A, ANAPC5, C10orf90, DDX54, RPS7, TOP1,
GPI, SNX2, KCTD9, NUAK1, TFPT, RRP9, EIF4A3, SLC25A6, RPL37A, OCIAD2, TRIM41, SYF2, DHX16, RPL19, MED19, ERCC3, MARK3, TJP2, PFKP, SYK, NDC80, ISY1, SAMHD1, ALDH18A1, NUF2,
POLR3C, KANSL1, UXT, SNRNP27, RPS28, CYB5R3, RAB1A, IPO5, ATP6V1B2, SFXN1, ARCN1, CDIPT, FAF1, CPSF7, OAT, OSGEP, UGDH, VIM, RAB1B, SMAD4, CFL2, DSG1, TUBGCP4, FASN, RASSF5,
XRN1, FOXK1, SSR1, DPF2, HEBP2, RPL13A, SF3B4, DIS3, SNRPA1, ERVK-19, RAN, MED12L, USP48, NDUFA5, IK, ATP5F1D, SPTBN1, GNA14, METTL1, WIZ, FANCI, KBTBD3, MPRIP, UPF2, PSMD4,
UTP3, KRT17, RPP38, MAP1B, ARHGAP1, NF1, DENND3, SEC24B, RELB, MAD2L1, PES1, MYO6, YWHAB, BUB1B, NARS2, PSMA6, CDC73, PRKAB2, HARS1, PRKCI, IQSEC1, MYH14, CCDC85C, UBR5, PLSCR4,
NOP2, CSE1L, TUBB6, SNRPF, SF3B1, EIF3E, TOMM22, SARS1, KYAT3, UTRN, ACTR3, TAL1, POLR2A, GCDH, WRN, RPN2, STRBP, MAP3K7, RPL27, GNL2, NAF1, MYL6B, TNPO1, HNRNPUL1, MAN1B1,
SNRPB, PIK3CB, DLST, DOCK2, MYO9B, PSMB1, ZC3H15, RAVER1, ANAPC1, RPS3, SCO2, CHD3, PCK2, CBFA2T3, SRRM1, ACAA1, CCT5, LRRC59, MYO1B, NUP214, PSMC2, TOR1AIP1, RPL10, E2F7, SRCAP,
RSL1D1, HNRNPH2, DDX50, RPL4, RFC4, SMN2, EPC2, SNRPB2, BTAF1, RPL22, IRAG1, EDC4, TUBGCP3, BRD7, ELOB, MCM4, RPS9, VDAC2, PCBP2, TMEM161A, POGZ, MARK2, LPCAT1, PIK3CA, SF3A2,
HNRNPK, ASAH1, EIF3K, ACAD9, SLC37A4, PGAM5, TANC2, RPL23, CSNK2A2, SRSF5, RUNX1T1, DIAPH1, KTI12, NISCH, YBEY, RPN1, RBM15, CDK8, PDHB, HLTF, RAB11A, RCC2, SMC2, HTRA1, TMOD3,
H1-3, U2AF1, RPL36A, CSK, EXOC4, RBM17, SMARCA5, TRAFD1, AP3B1, CCNT1, EXOC1, TAB1, INTS13, ACTR1A, DNAJA1, ABLIM3, MORF4L1, PSMD13, DDX41, LDLRAP1, SMARCE1, THOC6, FN1, NAA38, DPM1,
SYMPK, GID8, SF3A3, YME1L1, TIMM10, POLDIP2, RPS27, DDX39B, EGFR, TMX1, KMT2D, HSPA9, VRK1, COPS6, PSMD7, TGM3, CAD, MED29, RPL5, MEPCE, NOP10, SLIRP, MCM7, SYNGR1, RTRAF,
METTL18, ORC3, RACK1, NOP58, NNT, CTSD, MAT2A, AQR, CBX1, MAP7, TRA2A, EAF1, UBTF, RPLP0P6, TRIM33, DPCD, P4HA2, PSMC1, GYS1, STT3B, TRMT112, RARA, STUB1, NCLN, PRPF3,
NELFCD, MAP3K8, EIF4A1, PWP1, YWHAG, TMED2, DDX20, BID, SEC31B, NR2C2, MLLT11, MTAP, LACTB, SUPV3L1, VCL, KPNB1, AGO1, ACTN1, TMED10, HSP90AA1, G3BP1, CPSF6, DDX19A, UBE2Q1, ERH,
ATP1A1, FER, SNRNP40, H2BC12L, SUMO2, MED20, CCT7, FAF2, DHX35, RPS16, PUS1, IRF3, ANP32B, ZNF638, S100A9, PGM2, STAT1, ELF2, SSBP3, DDX3Y, MED26, KARS1, TTC27, SMC1A, CTSB,
MACF1, CAMK1D, HELLS, MYC, STAT2, GRB2, ASS1, CEP126, TRMT61A, EIPR1, U2SURP, MCM5, NARS1, LGALS3BP, TM9SF1, H1-10, INTS6, KHSRP, TRAF2, TARBP2, CPSF1, RPS21, SPTLC2, MED11, H2AC6,
RCOR1, SNRPD1, TUBB, AP2S1, IQGAP1, NOLC1, SLC3A2, HNF4A, ARHGEF1, DNAJC9, H2BC1, MYO1C, HNRNPD, FBL, RRBP1, SACM1L, SERBP1, NUP133, ILF3, FBXO46, BMP2K, KRT27, TRIP12, TNPO2, CDK5,
WDR6, SCIN, VPS53, SSB, ZBTB7C, USO1, EXOSC10, DNM1L, AZI2, MAP4, FERMT2, DIDO1, MRPS14, GLUD1, RPS5, HSPA6, EP400, SPTAN1, PSMD14, PDIA5, H2BC13, CLIC1, TP53BP1, CD59, PABPC4,
PPP2R1B, AURKB, NEDD8, BCAP31, ITPR3, CLTC, RPL30, PPP1CC, PPP2R1A, SLC25A21, PUM1, ATP12A, CCDC47, HNRNPA1L2, SRSF1, SRPRB, TUBA4A, NFIC, SEH1L, MCM3, ALG1, YAF2, METTL13, MED8, HM13,
SSR4, SSBP1, NOC4L, UBE2N, RAB4A, SYNCRIP, MICOS13, DIMT1, HACL2, RPS3A, RNF32-DT, PFKM, DBR1, PAK1, AGK, DDX52, RCN1, TFPI, MMS19, SRSF3, PGD, NOP56, LSM3, HSPBP1, PCBP3,
PSMC4, RDH11, EIF5A2, EXOC7, NCDN, GANAB, DCPH1, SMURF2, LEO1, COX5A, H2BC21, PRKAA1, SUPT16H, JUP, GIGYF1, MARK1, FECH, CDK9, ENO2, PAXBP1, CALM1, CNOT10, SHMT2, RPL13, HSPA1L,
ERCC1, URI1, GSTM3, EXOSC6, H2AX, TUBA1C, VDAC1, ABT1, PKM, FLG2, KRT6B, TLN2, ZNHIT1, SRSF7, PKLR, KRT73, APMAP, GTF2B, BAZ1B, GRK5, EPC1, BACC1, GSPT1, TWF1, RNGTT,
H3-4, PTGES2, AP2B1, ATXN2L, HACD3, VPS33A, HNRNPA2B1, MEAF6, PSME4, GSTM1, GRB7, CHP1, ROCK2, CHD7, NDUFA8, RPS6, RRP1, CHCHD3, SMAD2, FSCN1, CCDC87, MRGBP, IMP3, CLNS1A, HBD,
PLK1, GOT1, TTC1, UBN1, EEF1G, LDB1, MTA1, IGF1R, BEND5, SMC4, PIK3R4, PHF20, WDR18, CD2BP2, EEF1B2, MED6, ATG7, HCFC1, INTS12, TGS1, TAGLN2, PIGK, MON2, RBMX, H2BC15,
AIMP2, C18orf32, RBM7, SVIL, KDELR2, CDK5RAP3, EEF1A1, MYO5C, ZNF326, IDH2, ALKBH7, GDPD1, NPM1, SART3, IARS1, HNRNPH1, P4HA1, RRM2, CPSF2, RNH1, CCT3, PTPN1, STIP1, ARRB2, CYP51A1,
EIF3A, CHCHD6, KRTCAP2, GTF3C5, H1-5, SERPINA12, AKAP8, EIF3D, FBXO6, ARID1A, NUP210, AP2M1, UFL1, PLOD1, TUBGCP2, RPS29, TUBB3, NDUFAF4, MLF2, SLC39A7, DHRS7, RPL3, HDAC5, PURA, MCM6,
ETFA, ECD, PBXIP1, GTF3C2, LAMP1, TRIM25, PLEC, BZW2, UBA52, PABPN1, GPATCH4, PLG, TFB2M, PBRM1, PCBP1, SLC25A10, CDK3, LARP4, ZNHIT6, RPL7A, PDRG1, KIF27, CALCOCO2, CBX8, PSMB2,
CAMK2G, LUC7L, PRKAA2, SMARCD1, RPS14, NACA, RBM12B, LARP7, ARPC3, TNIK, MSH3, PDIA4, PIM1, SPAG5, SAFB, PCYOX1, MELK, FIP1L1, PSMB4, EIF4H, BZW1, ESF1, TEX10, HNRNPAB, NFRKB,
CARD10, RBM10, TBL2, PIK3R2, H2AC13, PPA1, PGRMC1, NUCLEOLIN, MYO15B, MCM2, BLM, PCF11, PARVA, RPL29, INO80C, RTCB, GPRC5A, XPO6, PECR, TBL1XR1, RAP2B, ACSL3, SRSF9, DAPK3, GNPAT,
POLR2L, CLPX, CDK1, CAPRIN1, CDC42EP1, UPF1, CDC20, PFDN2, XRCC5, TAF9, SNRPD3, NDUFB4, CDC16, POLR2C, HSPB1, PPIA, ATR, MAP1LC3A, MAD1L1, TUBA3E, ARL8A, GNAS, HNRNPM, H2BC14, TKT,
HADHB, EIF1B, TMEM33, LARP1, MAX, SUCLA2, BRD8, PSMD2, PPP1R9B, DHX8, MYO1A, NSUN5, GMPS, GATAD2A, GEMIN6, MRPS12, CPT2, ACTR8, PSMD1, H2BC11, EIF4ENIF1, PRDX2, ELOC, PSMA2, H2BC3,
ALDH3A2, SEC13, TOMM70, PI4KA, RPP30, ABCB7, ATP2B4, XPOT, DECR1, PPP2CA, PSMA5, MYCBP2, PSMC5, RPS6KB2, SLC25A4, STK4, NDUFS3, PIK3R1, ALB, ATP5PO, MAGED2, TNFRSF1A, CLINT1, GPKOW, UBE2L3,
SMNDC1, PFKL, VPS72, FEN1, SMARCA1, KIF20B, POLR2H, TAF4, PRKAB1, DUS3L, ATP5MF, MAP1A, BAZ1A, RBM22, SNRPG, NLRX1, ZNFX1, H2BC9, WDR1, EPHX1, RNF17, CAT, PRDX3, IGF2BP2, DCD,
SV2A, TFIP11, ATP5F1B, DDOST, NIF3L1, PPP6R3, YWHAZ, EEF1AKMT3, MTOR, NIPSNAP1, RFC3, KRT24, FBXW4, MED13L, BCAS2, TARDBP, HLA-B, HECTD1, MED28, THRAP3, SSBP4, PDCD6IP, SNRPE, RAF1, MAPKAP1,
FBXO25, CBFA2T2, DNAJC10, RPL36, PTBP1, PSMD3, H2BC5, EIF4A2, STK33, CYB5R4, RAB21, ACTB, NUMA1, RBM3, TECR, LSM7, ESYT2, PPL, TIMM50, RBBP6, IGF2BP3, HSPA7, ERP44, MED21, MAP2K7,
HDAC6, RAB10, LDHA, INTS1, TF, STK24, APOB, LUC7L2, MAPK8, LARP4B, CAMKK2, RPLP1, WDR33, TNS2, IDH3A, FUS, AKAP8L, ABCF1, GTF3C4, ABCF3, NQO2, CSDE1, MLH1, RING1, PYCR2,
MAP3K3, AHNAK, GFAP, CHD1L, PDIA3, PAXIP1, HNRNPH3, AFG3L2, NBN, ECT2, YLPM1, AIMP1, ANAPC2, U2AF2, CHD9, TRMT1L, SETD1A, GNB1, SNRPD2, DDX46, GPN1, PRKDC, BAG4, HIRA, MTDH,
DNAJB6, SMU1, RPL35, VAPA, CIP2A, DNAJB5, DLAT, MAPK14, API5, TAF12, FAM234A, PRPF39, TRIP13, SPR, MDN1, PKP3, ADD3, PCCA, KPNA1, RAB5C, CERS1, ACLY, ITPK1, PIKFYVE, RPS15A,
PSMC3, XRCC6, CLP1, MSH2, DDX6, KRT19, ACSL4, ARF4, PLCB3, CBX3, DDX4, SNRNP200, H4C6, ALDH1B1, EZR, MAIP1, PINX1, CLEC4M, ALDOA, ZNG1F, ZNF281, HDAC1, ATG3, KRT6A, NDUFA10,
SRP9, GTPBP4, NUP205, DTYMK, CASTOR3P, DGAT2L7P, TCF12, MED10, IPO4, TLN1, GMDS, PRKCD, IMPDH2, CHCHD1, UBAC2, OLA1, TUBB2A, PSMA3, TELO2, TJP1, APOBEC3B, SCRIB, RSRC1, LDHB, PRP4K,
POLR3E, XAB2, PPT1, SRP68, INTS8, PEG10, EIF2B4, MTHFD2, KIF4A, STAG2, TIMM44, THOC2, WAPL, SRSF2, RALY, NDUFA13, NSUN2, SPEN, ASNS, LMNA, LSM6, VASP, AAK1, LRRFIP2, ARAP1,
GLYR1, H2BC17, MED16, MORF4L2, RPL38, EWSR1, COPS3, LRRC4, LSM14A, ASCC3, MTX1, YWHAE, SPECC1, DNASE2, DDX1, KRT9, NIP7, CAVIN1, RBM28, ILK, LYL1, SHOC2, MED13, TYSND1, SMG9,
DUT, TSG101, MBD3, RPS23, TUBB2B, TOX4, H2AC21, PAK4, TBP, HIP1R, ANXA7, ERLIN2, FLNB, HNRNPCL1, SAP30, STT3A, PYGB, DNAJA3, EEF1D, HLA-C, PABPC1, SLC25A1, PARP4, C3, UBE2S,
HSPA5, SLC25A13, RPL6, SRP54, KEAP1, TCF4, URB1, POFUT2, HTATSF1, DDX19B, RDH13, DLD, TAF15, RPS2, GNL3, RARS1, YY1, LUZP1, SERPINH1, ANLN, PRKAG2, ALDOC, MCCC2, SMARCA4, TP53,
MED30, GRPEL1, NCOR2, RPL23A, MED9, ANAPC7, ATP9A, FTSJ3, EIF3G, RNF130, SMCHD1, SURF4, MAP2K2, UHRF1, COIL, RPS8, USP19, HAUS7, ARF6, FTSJ1, IQCB1, TUBA3C, FAM120A, RPL18A, PRPF40A,
USP39, E2F6, KPNA6, FYTTD1, S100A11, PPIL1, POLR3A, TUFM, ARPC2, FLNC, KTN1, CIRBP, SOX2, PSMD12, H2BC12, EIF5B, NAT10, TTK, SRP14, FUBP1, TFG, USP10, SENP3, RPL14, ABAT,
ARPC5, NIPBL, DNAJC13, SSR3, HSP90AB2P, PRPS1, NFKB2, UBR4, SSUH2, SRRM2, NDUFAF3, RIPK3, THAP1, PRPF8, UQCRC2, FHOD1, DICER1, GTF3C3, POP1, KCND3, MTA3, HNRNPUL2, FBXW8, PPP1CB, H2AC14,
TSSC4, COXFA4, PRPF6, EIF6, CCNB1, EEA1, RPS11, SRSF11, LENG9, MAP2K3, ACIN1, KRT14, CCT8, BCLAF1, TAF7, DNAAF10, MED23, SPATS2L, DDX21, KRT15, NPEPPS, DHCR7, EIF4G1, TMEM214, SCYL2,
ZNHIT2, LAGE3, KLHDC2, EEF1A1P5, PPP6C, GTF2E1, CLPB, NSMAF, MGA, RAE1, GPAT4, KRT18, NIPSNAP2, PPP2R5C, RIF1, MGME1, CLTCL1, ANP32A, HNRNPL, PSMD8, BUB1, PEF1, MAP2K4, ACTG2, RPL21,
PSMB6, STK10, MRM1, LYZ, UBE2C, SRPK1, H2AC20, SCAF8, COPB2, RPS26, AGPS, PRKAR2A, INO80D, HIC2, RPL26, DAD1, KDM1A, MAP3K14, ARF1, MAP4K4, KIF21A, CTNND1, CNOT3, EIF2B3, CDC23,
ATAD3A, FBXW7, SETX, LYAR, NCAPG, PRDX4, MRPS11, SQSTM1, VPS33B, H2AZ1, INTS3, EEFSEC, CMSS1, DDR1, PARVB, TPX2, PDIA6, BYSL, GTPBP1, DOCK8, TK1, GULP1, ZMPSTE24, UACA, SART1,
VPS52, RAD18, GCN1, ESR1, NTPCR, DNAJA4, RPLP0, IDH1, SERPINB12, PDPK1, ULK3, SLC7A5, OSBPL3, EIF4B, TPI1, SGPL1, VPS51, PTBP2, COPA, AP2A1, ETV6, HINT1, TBCD, RTN4, CSTF3,
HDGF, GMFB, CCT6A, ARPC4, KRT2, TMED9, TUBB4A, ASPH, ATP5F1A, DHX15, PTPN14, DARS2, DRG1, EPPK1, RBBP7, EED, EAPP, DDB1, PPM1D, MED25, MAP7D1, KIF11, IPO9, DAZAP1, ACTBL2,
AR, NOPCHAP1, POLR1C, FXR1, CORO1C, DKC1, WRNIP1, DDX18, TMEM160, PIP4K2A, ZBTB9, POLE, ACTR2, RAB5B, ST13, RPLP2, MRPS27, CENPA, WDR36, SEC23A, EHMT1, KRT5, TSLIG3A, SPECC1L, UBAP2L,
IDH3G, PLS3, H2AC19, ATIC, PELO, TPR, CLN6, ORC2, OTOP2, HSD17B12, RBM8A, MED24, RAD23A, CDC42, MME, SMARCAD1, LUC7L3, NACC1, ZNHIT3, CBR1, RBM4, SNX12, SCAMP3, PCNA, QARS,
ZC3H4, ACTL6A, DYNLL1, POLR3D, RFC5, RFC1, AFG2B, MRPS34, ARPC1A, STAB1, TNPO3, XPO5, NUP155, BAX, MACC1, TNK1, UNC45A, MED1, NSF, EIF2B1, PSMD11, SF3B2, OTUB1, PRDX1, SRSF4,
KMT2A, BAG2, MATR3, NUP37, RPAP3, CSNK2A1, HMGB2, UBA5, RSF1, GABARAP, DNAJA2, RPS4X, AHCY, OSBPL8, DYNC1H1, DDX39A, HAX1, AIFM1, UBB, SCFD1, CDKN2AIP, AGRN, CREBBP, TSLIG3B, KRT7,
CTNNA1, VAV3, NOMO1, SIK3, CUL1, FBXO22, M6PR, TM9SF4, DARS1, FAAH, BABAM1, DNM2, UBE3C, SEC24C, SEC16A, HNRNPA1, PGK1, PIH1D1, RPL24, ARHGEF2, TUBB8, HNRNPA3, MTA2, DEPDC7, VPS45,
SF3B3, MYL12A, PSMA7, HKDC1, CANX, ACTA2, STOML2, ATP5MG, ILF2, ERCC6L, EPB41L3, ACTN4, TRMT6, DCTN2, HSPH1, ACTR5, DHX30, P4HB, NHERF1, PSMD6, KLHL12, BSG, LMO7, MAGED1, RIOK1,
MAP3K11, SYNPO, CSTF1, MKI67, POLR2B, H2AC1, RFX5, RPA1, SCCPDH, HJURP, NCBP1, NME2, RPL11, CPSF4, IFIH1, NXF1, ATAD3B, PRPF19, LUZP2, KRT80, SSRP1, DDX27, APBB1IP, WDCP, WDR43,
ACTG1, NEK9, MYH9, KYNU, MTHFD1, TMPO, ARG1, NSDHL, RPL31, PTRH2, ELL2, EPRS1, UBXN6, SEC61A1, CTPS1, RPS13, MCRS1, CAMK2D, KHDRBS1, SFPQ, RCN2, AGO3, VAC14, DHRS7B, CDK19,
CEP55, TERT, EIF2S3, GAK, SDF4, CDK2, RPL17, MYO9A, GART, SMC3, IRAK2, DNAH2, MPP2, MLKL, KRT13, TAOK2, HRNR, EHHADH, GTF3C6, XPO1, SF3B5, MED15, MOV10, C1QBP, ANXA11,
AFF4, HSPA8, LSM1, KIFBP, PPP3CA, ACO2, GARS1, ARFGEF2, SUMO1, H2AC7, RPS6KA3, RPL18, DOCK5, SUB1, SMG8, MARK4, EIF3L, MED4, CTTN, AP1G1, ZCCHC8, MARCKS, ENAH, DYNC1LI2, HSD17B4,
HNRNPC, BRD2, NUP93, GOLGA2, PELP1, RAI14, RUNX1, PPP2R2D, KRT77, SREK1, LETM1, PDLIM7, MRE11, EEF1A2, DDX47, NAP1L1, RPS20, DYNC1LI1, CFL1, H3C2, SUCLG1, BRD4, RBM14, THOC1, RPS6KA4,
SNUPN, HBS1L, RPL35A, STOM, PAF1, TTI1, TBC1D15, VPS36, STAU1, MYCBP, NUP153, PEG3, MED12, LYPLAL1, XRCC4, LSM4, NIBAN2, NCAPD2, ACTR6, ETF1, EIF5A, FAM162A, ACACA, STK3, PMS2,
FLII, KRT1, TIMMDC1, PCCB, ARSB, POLR2J, HSPA4, DAGLB, RBM12, ASF1A, PCNT, PCMT1, ARFGEF1, LZTR1, INPP5D, POTEH, GSN, TAF5L, KAT5, IPO8, RORA, RACGAP1, LARS1, NR2F6, ATP5PB,
BCL3, NUDC, LMAN1, PRMT5, RTCA, SNU13, COPE, PPIE, CYB5B, NOMO3, PAWR, FKBP8, MRPS9, PPFIA1, GSDME, RANBP1, SLIT2, ADNP, CDC27, EIF4G3, RPS6KA6, TNFAIP2, ABLIM1, HSPD1, PNKD,
TIA1, PAN2, CAPNS1, IPO13, SLC25A3, HSP90AB1, PPP1R12A, IQGAP2, SLC1A5, EXOSC2, BCAR3, PDXK, RCBTB1, DNALI1, S100A8, SNRPC, COX4I1, KPNA2, ATM, PARP1, YWHAQ, SRPK2, INPP4B, CTR9, PRPF38B,
SNW1, COPG2, OPA1, FIS1, SYNJ2BP, H2BC7, PPP2CB, HNRNPDL, CLASP1, TSN, LAMTOR1, TNK2, YBX3, VPS54, LAS1L, GTF2I, UBL4A, NEDD4, INO80E, NME1, DSC1, CKB, EXOC5, PUM2, USP7,
PHB2, ATXN10, ATP2A2, MVP, LRRC1, NFKB1, CYP2C8, CLCC1, ATP1A3, HYOU1, COX6C, ITGB4, FAHD1, ANXA1, SND1, APEX1, RAD23B, CWC15, MRPS25, WDR77, ABHD12, COPB1, SMG1, ZC3HC1, PRKAG1,
LIMA1, EIF3B, CPNE3, FOXK2, HNRNPLL, FAM186B, NONO, C9orf78, MRPL44, NUCKS1, PSTPIP2, SIN3A, DHX38, SF3A1, ATG4A, SRP72, PKN1, H2BC26, TTN, MED31, SEC61B, RBBP5, RUVBL2, STAT3, RNMT,
FOLH1, PICALM, SRI, ARGLU1, LAMB2, LTV1, EIF2B5, RPL10A, AARS1, NHP2, NDUFS2, PSIP1, CPSF3, CAPZB, RRP12, GNB3, DNAJC7, DST, SMARCA2, HDLBP, SKIL, EIF3C, DCTN1, CCDC124, TTI2,
HNRNPR, ACSL1, KRT4, NOL8, CALR, PIK3R3, TRAF6, PSPC1, HADHA, POLR2D, EMG1, NOP9, PSMB5, OXSR1, POLR2F, SRRT, GAR1, PTBP3, CORO1B, PLOD3, H2AB1, PLRG1, ATP5PF, SFI1, CLTA,
PGRMC2, F8, LRPPRC, WWC2, MTHFD1L, BRIX1, SNRNP70, G6PD, SLC25A11, CNP, EXOC2, DOCK1, SPAG17, CHEK1, DNAJB12, YTHDC2, LRWD1, FLNA, SIK2, TOP2A, POLR2E, AMPD1, SMARCB1, DDX5, SHROOM3,
SRPX, PRMT1, RHBDD2, PRCC, ING3, MYBBP1A, TRRAP, TBKBP1, ECPAS, ACOT8, PTOV1, INO80B, POLR2I, PFN1, LRRC47, TM9SF2, UQCRC1, EBNA1BP2, GEMIN4, DSP, KLB, DDX23, HDAC2, NDUFS7, RNF2,
ZCCHC10, SEC31A, TUBB1, CHD8, USP24, MED18, DNAJB1, CCT2, ALYREF, KRT78, SLC25A5, LMBR1, HNRNPA0, HASPIN, DDX17, OXA1L, TRIM28, CCN1, SEPTIN7, AP1B1, RXRB, MEN1, LSM2, VAMP3, HSPA1B,
EIF2D, WDR5, GOLGB1, CS, PTK2B, MIDEAS, RELA, YBX1, XRN2, HDHD5, PRKN, RBMXL2, SNRPA, ARL8B, GABARAPL2, ELP1, H2AC4, MED22, NELFB, POLRMT, ELAVL1, ATP5F1C, H1-1, EEF1E1, MED14,
EFTUD2, RAB2A, EIF2S1, KRT8, FERMT1, GATAD2B, ERAL1, PKN2, KRT16, PRPF31, RPSA, FLOT2, FANCD2, YTHDF2, RPL8, SEPTIN9, TANK, EEF2, TUBA1B, CIZ1, TIAL1, RAB6A, SMARCC1, CHMP2A, B3GNT1,
RFX1, VAV2, UBE2I, SLC2A1, HSPA12A, PDCD6, SSBP2, TRIM21, EIF2B2, ESYT1, DAP3, RFC2, UBE2M, IPO7, TPM2, EIF3I, RANBP9, RBM45, THUMPD1, KIF5B, PPP1CA, ARL1, ING1, AHCTF1, PRKCA,
COPS5, MYL6, S100A6, CCAR1, TPM1, BRI3BP, PNN, UMPS, ASH2L, PSTPIP1, NEK1, HMGB1, CHLSN, GUF1, IRS4, ZNF121, SEC22B, GNB4, CBLB, MYO3B, FASTKD2, EHD4, STRAP, CCT4, TOP2B,
POP4, GPS2, MED7, PPIH, STAP1, TAF1, SMARCC2, PPP2R5E, LEF1, SLC25A33, TMEM205, YAE1, NR2F2, PHGDH, PSMC6, RAP2C, TCOF1, RBM39, MAGEE2, LIMS1, RNPS1, SET, SKP1, MRPS22, NME4,
NRG1, SEC23B, EIF2S2, ATRX, MED27, ADRM1, COPG1, SQOR, TARS2, DDX3X, KNL1, DDX42, CNOT1, ATP1B3, HSPA4L, PUS7, EIF3H, PSMA1, RANGAP1, COMT, BCL7C, NCAPH, GAPDH, DYNC1I2, KRT10,
RPS24, SPTLC1, TDP1, IMMT, BUB3, STAG1, SLC25A18, UBR2, SACK1H, RPS19, AFG2A, HSPE1, BAZ2A, PTPN11, AP3D1, TAF6, CDK12, DIAPH3, RPL15, CRNKL1, CUL3, CKAP4, HEXIM1, TAOK1, PRXL2A,
IGF2BP1, EIF4G2, SNAPC4, RPS18, ENO1, CCDC12, RBM15B, RFT1, HEBP1, TCP1, GTF3C1, MLEC, RAD50, USP9X, NCOR1, SLC25A12, SDHA, RPS17, EML4, YEATS4, ARFIP1, TIMM23, RBM42, TUBB4B, HEATR1,
CEPT1, H2AC25, HIGD1A, CAPZA1, HNRNPU, SYNE1, FYCO1, SKP2, COL8A1, GEMIN5, MARS1, SLC1A2, ACOX1, RAD21, DEK, TRUB1, BCR, CTNNB1, ANXA6, TBK1, RPS12, RPS6KA1, GSK3A, ATG4B, FMR1,
NUP107, NDUFS1, HNRNPF, ANXA2, UBC, RASSF1, DDX31, RAB7A, CEP250, NCOA5, NUFIP1, SUGT1, FDFT1, MYO18A, SRP19, KPNA4, RAB14, UBD, GSTP1, SLC25A22, SRSF6, TAB2, USP49, MOGS, AASS,
POLR2G, EPB41L5, CHTF18, SNRPN, SLC16A1, CHD4, TRAP1, CDC5L, ACTC1, TFRC, CLPTM1, UCHL5, AURKA, SHC1, GRWD1, G3BP2, VCP, DNAJB11, HSP90B1, MTREX, TIMM13, TUBG1, TUBA1A, HARS2, RPAP2,
DHX29, SLC25A19, LMAN2, TXN, PPIG, SACK1F, CHTOP, CACYBP, CCM2L, IRAK1, KIF2C, PSMA4, INO80, RPL27A, EXOC3, SDF2L1, SARNP, SLC7A9, H2AC12, ATP5PD, DBN1, CKAP5, RAB8A, PHB1, ARMC10,
PRKCSH, ATP5MK, IDS, MAGOH, KAT8, PRDX6, WRAP53, AAR2, VAT1, KRT75, HUWE1, DNAJC11, CAPG, TMT1A, LRRC40, CSTB, DNAH1, PUF60, CNOT12, CHERP, MET, NEXN, DHX9, FKBP1A, LONP1,
GNB2, IQGAP3, ARF5, CNDP2, TNRC6B, NUDT21, CCNC, RPS10, KRT71, PSMB3
